Set: GOMF_SEROTONIN_RECEPTOR_ACTIVITY
Species: Mus musculus
Database: MSigDB 2026.2.Mm, GO molecular function
Description: serotonin receptor activity
Exact source: GO:0099589

Members (13):
- Htr1b (5-hydroxytryptamine (serotonin) receptor 1B)
- Htr2b (5-hydroxytryptamine (serotonin) receptor 2B)
- Htr3b (5-hydroxytryptamine (serotonin) receptor 3B)
- Htr7 (5-hydroxytryptamine (serotonin) receptor 7)
- Htr1a (5-hydroxytryptamine (serotonin) receptor 1A)
- Htr1d (5-hydroxytryptamine (serotonin) receptor 1D)
- Htr1f (5-hydroxytryptamine (serotonin) receptor 1F)
- Htr4 (5 hydroxytryptamine (serotonin) receptor 4)
- Htr2c (5-hydroxytryptamine (serotonin) receptor 2C)
- Htr3a (5-hydroxytryptamine (serotonin) receptor 3A)
- Htr6 (5-hydroxytryptamine (serotonin) receptor 6)
- Htr2a (5-hydroxytryptamine (serotonin) receptor 2A)
- Htr5a (5-hydroxytryptamine (serotonin) receptor 5A)
